# PAK1

Organism: Homo sapiens
Source: Harmonizome dataset Hub Proteins Protein-Protein Interactions
Set type: hub protein
Association: protein-hub protein associations from aggregated protein-protein interaction data
Measurement: association by data aggregation

p21 protein (Cdc42/Rac)-activated kinase 1. This gene encodes a family member of serine/threonine p21-activating kinases, known as PAK proteins. These proteins are critical effectors that link RhoGTPases to cytoskeleton reorganization and nuclear signaling, and they serve as targets for the small GTP binding proteins Cdc42 and Rac. This specific family member regulates cell motility and morphology. Alternatively spliced transcript variants encoding different isoforms have been found for this gene. [provided by RefSeq, Apr 2010] (NCBI Entrez Gene Database, 5058)

Genes (156):
ABI3, ABL1, ACTA1, ACVR1, AKT1, AKT2, AR, ARHGDIA, ARHGEF2, ARHGEF6, ARHGEF7, ARPC1B, ATG5, AURKA, BAD, BAIAP2, BMPR1B, BMX, BRAF, CASP1, CASP3, CCL14, CD47, CDC14A, CDC42,
CDK1, CDK11A, CDK11B, CDK19, CDK2, CDK5, CDK5R1, COL1A1, CPLANE1, CRIPAK, CSNK2A1, CSNK2A2, CTBP1, CTTN, CYBA, CYBB, DDX19B, DNAJB1, DSCAM, DYNLL1, DYRK1B, EGFR, ELF3, ERBB2, ESR1,
FLNA, FOXL2, FOXO1, FRS2, FXR1, GIT1, GIT2, GNAZ, GNG12, GRB2, GSK3B, H3-3A, H3-3B, H3C1, H4C1, H4C16, HGS, HSP90AA1, HSPD1, IKBKE, ILK, ITGB3BP, JAK2, LIMK1, LIMK2,
LOC648044, MAP2K1, MAP2K2, MAP3K1, MAP3K14, MAP3K2, MAP3K3, MAPK1, MAPK14, MBP, MYL9, MYLK, MYLK2, MYLK3, MYNN, NCF1, NCF1C, NCK1, NCK2, NDC80, NET1, NF2, OXSR1, PA2G4, PAK1,
PAK1IP1, PAK2, PCBP1, PDK1, PDPK1, PGAM1, PGAM4, PGM1, PKLR, PLCG1, PLK1, PPM1F, PPP1R14A, PPP2CA, PRKACA, PRKCD, PRKG1, PRMT5, PTK2, PXN, RAC1, RAC2, RAC3, RAF1, RHOJ,
RHOU, RIMS1, SH3KBP1, SHC1, SIRT2, SMAD1, SMAD2, SMAD4, SMURF1, SNAI1, SORBS2, SPEN, SPSB1, STAT5A, STK11, STMN1, SYN1, TBCB, TGFBR1, TGFBR2, TRIM21, VASP, VIM, YWHAG, YWHAZ,
ZBTB18, ZC3H7A, ZNF418, ZNF768, ZNF823, ZNF83

Link: http://www.ncbi.nlm.nih.gov/gene/5058
